Organism: Homo sapiens
Source: Probes & Drugs

Targets (13):
- ALDH1A1 (aldehyde dehydrogenase 1 family member A1): biochemical pActivity 4.55
- AMPC: biochemical pActivity 5.5
- GFER (growth factor, augmenter of liver regeneration): biochemical pActivity 5.88
- HPGD (15-hydroxyprostaglandin dehydrogenase): biochemical pActivity 4.5
- HSD17B10 (hydroxysteroid 17-beta dehydrogenase 10): biochemical pActivity 4.5
- KDM4E (lysine demethylase 4E): biochemical pActivity 4.5
- MAPT (microtubule associated protein tau): biochemical pActivity 4.6
- NPC1 (NPC intracellular cholesterol transporter 1): biochemical pActivity 5.8
- PHKA2 (phosphorylase kinase regulatory subunit alpha 2): biochemical pActivity 4.75
- POLB (DNA polymerase beta): biochemical pActivity 4.0
- RAB9A (RAB9A, member RAS oncogene family): biochemical pActivity 6.35
- SMN1 (survival of motor neuron 1, telomeric): biochemical pActivity 5.35
- TP53 (tumor protein p53): biochemical pActivity 5.05

Compound: PD229734
